# Wt1 (WT1 transcription factor) (part 1 of 4)

Organism: Mus musculus
Source: UniBind robust binding sites
Method: ChIP-seq peaks with a well-placed motif match, within 1000 bases of a transcription start site; from most of the collection's experiments

Genes with a site, most supported first (10405):
Pbx1, Akt3, Atp5mc1, Hivep1, Plk2, Eef1akmt1, 1700039M10Rik, Ccdc25, Cdip1, Mapk1, 4632428C04Rik, Zfp53, ENSMUSG00000117486, H2az1, ENSMUSG00000105676, Mrgpre, Gm31718, Myzap, Xkr4, Pcmtd1, ENSMUSG00000097797, Mybl1, Cops5, Cspp1, Arfgef1,
Sulf1, Ncoa2, Eya1, Kcnb2, Rdh10, Rpl7, Ube2w, Gm38342, Jph1, Tram2, Gm28287, Lmbrd1, Zfp451, Dst, Hs6st1, Arid5a, Lman2l, Cnnm4, Cnnm3, Actr1b, Tmem131, Inpp4a, ENSMUSG00000102231, Cracdl, Tsga10,
Gm26805, Gm16152, Aff3, Gm3617, Tbc1d8, Rnf149, Creg2, ENSMUSG00000097083, Rfx8, ENSMUSG00000091937, 1700066B17Rik, Map4k4, Il1r1, Slc9a2, Gpr45, Fhl2, Nck2, Bivm, Gulp1, Slc39a10, Myo1b, Gls, Nab1, Hecw2, Coq10b,
ENSMUSG00000103030, Hspd1, Hspe1, Mars2, Plcl1, Satb2, Spats2l, Bzw1, Clk1, Tmem237, ENSMUSG00000097573, Bmpr2, Wdr12, Abi2, Pard3b, Nrp2, ENSMUSG00000044689, Klf7, Ccnyl1, 2810408I11Rik, Fzd5, Plekhm3, Unc80, Acadl, Ikzf2,
ENSMUSG00000093956, ENSMUSG00000093843, Marchf4, Igfbp2, Igfbp5, Tns1, Rufy4, Aamp, Pnkd, Ctdsp1, Zfp142, Bcs1l, ENSMUSG00000093155, Cnppd1, Retreg2, Zfand2b, Des, Speg, Chpf, Tmem198, Obsl1, Inha, Slc4a3, Acsl3, Utp14b,
Ap1s3, Wdfy1, ENSMUSG00000104497, Serpine2, Cul3, Dock10, Irs1, Htr2b, Nucleolin, ENSMUSG00000073627, Ptma, Ngef, Arl4c, 1700067G17Rik, Sh3bp4, Lrrfip1, Ramp1, Ilkap, Gpc1, Kif1a, Sned1, Hdlbp, Septin2, Sept2, Farp2,
Bok, Ing5, Macir, Gin1, Ppip5k2, Gm37140, Pam, Rnf152, Gm17634, Zcchc2, Gm7160, Bcl2, Kdsr, Dsel, Inhbb, Ralb, Gm27184, Tmem185b, Ptpn4, Tmem37, Insig2, Gm37174, Actr3, Slc35f5, Gpr39,
Gm37772, Mgat5, ENSMUSG00000099760, Zranb3, R3hdm1, Cd55, ENSMUSG00000085526, Pfkfb2, Gm29427, Mapkapk2, Ikbke, Slc41a1, Slc60a1, Klhdc8a, Dstyk, Etnk2, Sox13, Atp2b4, Optc, Btg2, Gm38140, Adora1, Adipor1, Kdm5b, Syt2,
Ube2t, Lgr6, Ptpn7, Ptprv, Nav1, ENSMUSG00000054412, Kif21b, Gm15850, Zfp281, Platr23, Nr5a2, ENSMUSG00000096851, Ivns1abp, ENSMUSG00000100954, Rnf2, Niban1, 1700025G04Rik, Rgl1, Arpc5, Ncf2, Smg7, Lamc1, Shcbp1l, Gm9530, Stx6,
Xpr1, Lhx4, Tor1aip1, Tor1aip2, Abl2, Fam20b, Ralgps2, ENSMUSG00000101905, ENSMUSG00000049881, Rasal2, Rc3h1, Zbtb37, Gas5, Gm26224, Dnm3, ENSMUSG00000066752, Vamp4, Prrx1, Scyl3, Atp1b1, Tiprl, Rcsd1, ENSMUSG00000102363, Ildr2, Fam78b,
Gm16701, Uck2, ENSMUSG00000102909, Uap1, Gm37748, Tomm40l, Ndufs2, Adamts4, Usp21, Dedd, F11r, Dcaf8, Igsf8, 4933439K11Rik, Rgs7, Adss2, Cox20, ENSMUSG00000086350, Drc8, Cdc42bpa, Parp1, Lin9, Gm38293, H3f3a, H3f3aos,
Nvl, Cnih4, Wdr26, Enah, Degs1, Trp53bp2, ENSMUSG00000073482, Susd4, Mia3, Dusp10, 1700056E22Rik, Rab3gap2, Ptpn14, Gm37422, Ppp2r5a, Lpgat1, Slc30a1, Rcor3, Hhat, Sertad4, Gm15867, A130010J15Rik, Plxna2, Plekhg1, Mthfd1l,
Rmnd1, Dcph1, Syne1, ENSMUSG00000096553, Fbxo5, Mtrf1l, Pcmt1, Ust, Sash1, Shprh, Utrn, Plagl1, Hivep2, Adgrg6, ENSMUSG00000111888, ENSMUSG00000019865, Vta1, Cited2, Heca, Abracl, Nhsl1, Perp, Ifngr1, Map3k5, Myb,
E030030I06Rik, H60b, Slc2a12, Eya4, Stx7, Enpp1, Epb41l2, Arhgap18, Ncoa7, Hdac2, ENSMUSG00000046463, Marcks, Lama4, Fyn, Gm16364, Rev3l, Traf3ip2os1, Amd1, Cdk19, ENSMUSG00000038491, Wasf1, Cdc40, Mical1, Cep57l1, Sesn1,
Foxo3, Sec63, Cd24a, Crybg1, ENSMUSG00000075162, Atg5, Gopc, Gm47580, Nus1, Pkib, Lims1, Sh3rf3, ENSMUSG00000055958, Gm23223, P4ha1, Micu1, Dnajb12, Ddit4, Anapc16, Ascc1, Chst3, Pald1, Eif4ebp2, Lrrc20, Gm47595,
Ppa1, Aifm2, Macroh2a2, Col13a1, Fam241b, Hk1, Hk1os, Ddx50, Stox1, Herc4, ENSMUSG00000045391, Sirt1, Reep3, Jmjd1c, Zfp365, Arid5b, Ccdc6, Slc16a9, Mif, Derl3, Zfp280b, Col18a1, Pofut2, Gm10941, Pfkl,
Icosl, Agpat3, ENSMUSG00000112641, Slc1a6, Mier2, Rnf126, Palm, Gm48495, Ptbp1, E130317F20Rik, Plppr3, Med16, ENSMUSG00000095023, Arid3a, Arhgap45, Stk11, Cbarp, Atp5f1d, 2310011J03Rik, Mex3d, Klf16, Btbd2, Dot1l, Zbtb7a, Pias4,
Pip5k1c, Tbxa2r, Hmg20b, Nfic, Tle2, Gm15917, Tle6, Uqcc6, Tdg, Hcfc2, Chst11, Slc41a2, Nopchap1, Washc4, Appl2, 1500009L16Rik, Nuak1, Gm47962, Ric8b, Fhl4, Tmem263, Prdm4, Fbxo7, ENSMUSG00000097692, Ascl1,
Arl1, Gm4925, Utp20, Bltp3b, Anks1b, Tmpo, ENSMUSG00000111470, Cdk17, Elk3, Ntn4, Gm16155, Tmcc3, Cep83, Cep83os, Socs2, 5730420D15Rik, Ube2n, Btg1, Atp2b1, Alx1, Slc6a15, Tmtc2, Gm15663, Csrp2, Zdhhc17,
Phlda1, Kcnc2, Tbc1d15, Tmem19, Thap2, Zfc3h1, Cnot2, Gm31593, Rab3ip, ENSMUSG00000112627, Frs2, Yeats4, Gm48772, Cpm, Slc35e3, Dyrk2, Cand1, Grip1, Hmga2, Rassf3, Srgap1, Mirlet7i, ENSMUSG00000112237, Gm22958, Atp23,
Gm47972, Ctdsp2, Cdk4, Tspan31, A730063M14Rik, Slc26a10, Ddit3, ENSMUSG00000092384, LOC139637967, Lrp1, Nab2, ENSMUSG00000040195, Baz2a, Rbms2, Timeless, Pan2, Cs, Myl6, Erbb3, Rps26, Rab5b, Dnajc14, Cd63, Patz1, Morc2a,
Tug1, Mtfp1, Tbc1d10a, Ewsr1, Rhbdd3, Kremen1, Znrf3, Aebp1, Ppia, Ccm2, Gm24000, Gm11982, Tns3, Grb10, Cobl, Egfr, Spred2, Actr2, Sertad2, Aftph, Peli1, Ugp2, Gm12043, Ehbp1, Tmem17,
B3gnt2, ENSMUSG00000085665, Xpo1, Usp34, Pus10, Pex13, Efemp1, Ccdc88a, Rtn4, Sptbn1, Gm8098, Stc2, Nsg2, Rhbdf1, Fgf18, Mat2b, Gabra1, Ccnjl, Lsm11, Ifi47, ENSMUSG00000082116, Mgat1, Mapk9, Sqstm1, Mgat4b,
Gm26542, Adamts2, ENSMUSG00000085564, Phykpl, Hnrnpab, Trappc2b, Tcf7, Vdac1, 9530068E07Rik, Hspa4, Aff4, Rad50, Mir7671, Pdlim4, Rapgef6, Ccdc69, Sparc, Sap30l, 2010001A14Rik, Larp1, Cnot8, Iba57, 2310033P09Rik, ENSMUSG00000072898, Arf1,
Zkscan17, 4933439C10Rik, Pld6, Rasd1, Rai1, Gid4, Atpaf2, Llgl1, Top3a, Smcr8, Shmt1, Tmem11, Kcnj12, Usp22, Ncor1, Ubb, ENSMUSG00000087120, ENSMUSG00000086677, Hs3st3b1, Hs3st3a1, Map2k4, Zkscan6, Gas7, Usp43, ENSMUSG00000055134,
Ntn1, Vamp2, Per1, Kcnab3os, Chd3, Efnb3, Fxr2, Eif4a1, Tnfsfm13, Tnfsf12, Polr2a, Nlgn2, Tmem256, Plscr3, Kctd11, Mir6924, Eif5a, Ctdnep1, Elp5, ENSMUSG00000105100, Phf23, Dlg4, Arrb2, Mink1, Pfn1,
Zfp3, Smtnl2, Ube2g1, Tax1bp3, Emc6, Cluh, Pafah1b1, Mnt, Sgsm2, Srr, Smg6, Mir212, Mir132, Rtn4rl1, Rpa1, Smyd4, Mir22, Pitpna, Myo1c, Crk, Ywhae, Nxn, Abr, Blmh, Git1,
Taok1, Sez6, Supt6, Sdf2, Slc13a2, Lyrm9, Suz12, Crlf3, Rnf135, Rhot1, Rhbdl3, Gm38577, Mmp28, Hnf1b, Ddx52, Lhx1, Lhx1os, Ggnbp2, Usp32, Appbp2os, Ppm1d, Mir5110, Tbx2, 2610027K06Rik, Cltc,
Ypel2, Trim37, Gm11491, Ppm1e, Rad51c, Tex14, Gm11489, Dynll2, Vezf1, Msi2, C030037D09Rik, Akap1, Dgke, Mmd, Hlf, Tom1l1, Utp18, Mbtd1, Spag9, Tob1, Wfikkn2, Ankrd40, Ppp1r9b, Itga3, Kat7,
Gm11520, Zfp652, Zfp652os, Hoxb8, Nfe2l1, Copz2, Mir152, Sp2, Sp6, Gm11532, Osbpl7, Gm11574, Kpnb1, Npepps, Gm11592, Arhgap23, Mllt6, Cisd3, Pcgf2, Lasp1, B230217C12Rik, Fbxo47, Gm11630, Plxdc1, Cacnb1,
Gm11629, Stac2, Fbxl20, Ppp1r1b, Erbb2, Msl1, Rara, Igfbp4, Krtap17-1, Dnajc7, Nkiras2, Kat2a, Retreg3, Tubg1, Tubg2, Ramp2, Rpl27, ENSMUSG00000065820, Etv4, Sost, Dusp3, Cfap97d1, Mpp3, G6pc3, Atxn7l3,
Ubtf, Slc25a39, Grn, Gpatch8, Fzd2, ENSMUSG00000086283, Adam11, Hexim1, Arhgap27, ENSMUSG00000085733, Gosr2, C130046K22Rik, Kansl1, Tlk2, ENSMUSG00000099681, Mrc2, Marchf10, Tanc2, Ace, Map3k3, Limd2, ENSMUSG00000075480, Smarcd2, Prr29, Ern1,
Cep95, Ddx5, Bptf, Pitpnc1, Cacng4, Prkca, Axin2, Gna13, Gm11696, Amz2, Wipi1, Prkar1a, Kcnj2, Sox9, Sstr2, Mtnap1, Vcf1, Sdk2, Btbd17, Gprc5c, Cd300a, Nherf1, Nat9, Slc38a12, Sumo2,
Mif4gd, Grb2, H3f3b, Wbp2, Evpl, Exoc7, Ubald2, Sec14l1, Septin9, Gm34418, Tnrc6c, Tmc6, Gm11724, Socs3, Timp2, Cbx2, Cbx8, Cbx4, Ccdc40, Tbc1d16, Gaa, Eif4a3, Nptx1, Gm11762, Rptor,
Rptoros, Gm11766, Baiap2, Gm11767, Cep131, Faap100, P4hb, Notum, Fasn, Csnk1d, Cybc1, Fn3k, Metrnl, Rab10, Dtnb, Dnmt3a, Klhl29, Gm48075, 5033421B08Rik, Pum2, Gm47391, Kcns3, Smc6, Gen1, Cyria,
ENSMUSG00000097627, Mycn, Trib2, ENSMUSG00000097580, Gm36495, Rock2, Odc1, Hpcal1, Iah1, Cmpk2, Sox11, Pxdn, Lamb1, Hbp1, Prkar2b, ENSMUSG00000112171, Sypl1, 4933406C10Rik, Atxn7l1, F730043M19Rik, Tspan13, Bzw2, Ankmy2, Etv1, Ifrd1,
Gm7008, Mir1938, Nrcam, Stxbp6, Nova1, G2e3, Coch, Strn3, Ap4s1, Heatr5a, Arhgap5, Npas3, Ralgapa1, ENSMUSG00000046747, ENSMUSG00000092949, Sec23a, Prpf39, Lrr1, Arf6, ENSMUSG00000052673, Vcpkmt, Nin, Pygl, F730035M05Rik, Trim9,
ENSMUSG00000112945, Frmd6, ENSMUSG00000113900, Actr10, Arid4a, 3110056K07Rik, Rtn1, Ppm1a, Six4, Prkch, Hif1a, Zbtb1, ENSMUSG00000073000, Rab15, Fntb, Fut8, ENSMUSG00000112150, Gphn, Gm48226, Pals1, Tmem229b, Vti1b, ENSMUSG00000112545, Actn1, Susd6,
Gm47941, Ttc9, Map3k9, ENSMUSG00000113303, Sipa1l1, Gm48242, Dpf3, Zfyve1, Mideas, Entpd5, Bbof1, Fos, Jdp2, Gm47863, Tgfb3, Gm48008, Esrrb, Irf2bpl, Gtf2a1, Sel1l, Flrt2, Spata7, Ptpn21, Calm1, Rps6ka5,
Ppp4r3a, D130020L05Rik, Ubr7, Gon7, Gm28051, Btbd7, Unc79, Ppp4r4, Syne3, Atg2b, Gskip, Papola, Ccdc85c, Cyp46a1, Eml1, Slc25a29, Gm26912, Rcor1, Cdc42bpb, Lbhd2, ENSMUSG00000097081, Zfyve21, Xrcc3, Ppp1r13b, Mir203,
Kif26a, Tmem179, Inf2, Clba1, ENSMUSG00000097476, Brf1, Crip2, Esyt2, Ptprn2, Sp4, Itgb8, ENSMUSG00000096107, Gdi2, Klf6, Pfkp, Larp4b, Chrm3, Ryr2, Heatr1, Gpr137b-ps, Gpr137b, Lyst, B3galnt2, Tbce, Ggps1,
Arid4b, Gli3, ENSMUSG00000097806, Cdk13, Rala, ENSMUSG00000113528, Yae1d1, Amph, Btn2a2, H1f2, H4c1, Carmil1, BC005537, Acot13, Tdp2, Dcdc2a, E2f3, Wrnip1, D930007J09Rik, Serpinb6b, Gm47076, Tubb2b, Pxdc1, Gm15908, Fam50b,
Gm47157, Prpf4b, ENSMUSG00000113170, Cdyl, Fars2, Lyrm4, Gm47730, Gm29458, Rreb1, Ssr1, Riok1, Cage1, Dsp, ENSMUSG00000103789, Txndc5, Tfap2a, Gcnt2, ENSMUSG00000114662, Elovl2, Smim13, Nedd9, Gm26877, Gfod1, Sirt5, Rnf182,
Gm33195, Gm5083, Gm47781, Jarid2, ENSMUSG00000088189, Atxn1, 5033430I15Rik, Cap2, ENSMUSG00000114752, Nup153, Rnf144b, Id4, ENSMUSG00000097375, Ninj1, Spin1, Sema4d, Gadd45g, Diras2, Nfil3, Sptlc1, Gm48623, Arl10, Cltb, Rnf44, 5330429C05Rik,
Nsd1, Grk6, Dbn1, Pdlim7, B4galt7, Pcbd2, Macroh2a1, Tgfbi, Klhl3, Idnk, Gm48295, Ubqln1, Gkap1, Kif27, Hnrnpk, Rmi1, ENSMUSG00000021557, ENSMUSG00000114526, Golm1, Gas1, ENSMUSG00000114452, Dapk1, Fbp1, Ptch1, Zfp367,
Gm47513, Zfp85, Adcy2, ENSMUSG00000113121, Ube2ql1, Irx2, ENSMUSG00000093587, Slc12a7, Cast, Glrx, Rhobtb3, Mctp1, Nr2f1, Nr2f1os, Arrdc3, Polr3g, Mblac2, Mef2c, Ssbp2, Zcchc9, Thbs4, Cmya5, Homer1, Arsb, Iqgap2,
Sv2c, ENSMUSG00000100475, Polk, Cert1, Enc1, Arhgef28, Foxd1, Gm29501, ENSMUSG00000097828, Map1b, Gm26559, Bdp1, Serf1, ENSMUSG00000097022, Marveld2, Slc30a5, Erbin, Ppwd1, Cenpk, Adamts6, Rnf180, Zswim6, Pde4d, Mir1904, Gpbp1,
Mier3, Map3k1, Mtrex, Dhx29, Ccno, Mir449c, Cdc20b, Gzmk, Snx18, Fst, Parp8, Nnt, ENSMUSG00000116207, Hmgcs1, Kctd6, Synpr, Atxn7, Il3ra, Slc4a7, Nr1d2, Ube2e1, Nid2, Kcnk5, Ppp3cb, 1810062O18Rik,
Vcl, Kat6b, Vdac2, Zfp503, Dlg5, Gm26660, Gm32307, Slmap, Dennd6a, Arhgef3, Selenok, Sfmbt1, Glt8d1, Spcs1, Capn7, ENSMUSG00000057606, Ankrd28, Gdf10, Bmpr1a, Gm17110, Ghitm, Prxl2a, Txndc16, Gpr137c, Gnpnat1,
ENSMUSG00000115209, Fermt2, Gm15222, Bmp4, Gm48917, Gmfb, Samd4, ENSMUSG00000115100, Mapk1ip1l, ENSMUSG00000114977, Dlgap5, ENSMUSG00000021846, Ttc5, Parp2, Rpph1, Zfp219, Hnrnpc, Sall2, Traj28, Traj27, Mmp14, Lrp10, ENSMUSG00000115767, Ajuba, Cdh24,
Gm17606, Acin1, Bcl2l2, Gm20521, Slc22a17, Efs, Ngdn, Zfhx2, Ap1g2, Jph4, Dcaf11, ENSMUSG00000053588, Emc9, Nynrin, Cbln3, Khnyn, Parp4, Cpap, Mphosph8, Btf3-ps18, Zmym5, 2410022M11Rik, Zmym2, Gja3, Ift88,
Lats2, Gm49361, Ska3, Mrpl57, Zdhhc20, Fgf9, Rcbtb1, Spata13, Sacs, Kpna3, Trim13, Dleu2, ENSMUSG00000097997, ENSMUSG00000098626, ENSMUSG00000102151, Gm37820, Fam124a, Ints6, Fdft1, Gata4, Mir124a-1, Mir3078, Hmbox1, Ints9, Extl3,
Fzd3, Zfp395, Gm48449, Dpysl2, Gm5464, Bnip3l, Kctd9, Cdca2, Dock5, Nkx3-1, Ccar2, Pdlim2, Slc39a14, Polr3d, Mir320, Bmp1, Lgi3, Xpo7, Gfra2, Rcbtb2, Rb1, Esd, ENSMUSG00000115002, Lrch1, Zc3h13,
Cog3, Tpt1, Gm4285, Tsc22d1, Serp2, Enox1, Akap11, Dgkh, Vwa8, Wbp4, Elf1, Pcdh17, Pcdh9, Dach1, Gm41231, Tbc1d4, Uchl3, Mir5130, Kctd12, Fbxl3, Mycbp2, Slain1, ENSMUSG00000093192, Spry2, Gpc6,
Sox21, Sox21os1, Abcc4, Rap2a, Stk24, Dock9, Zic2, 2610035F20Rik, Tmtc4, Ghr, Fbxo4, Rimoc1, Gm2093, Oxct1, ENSMUSG00000087221, Prkaa1, Dab2, Rictor, Lifr, Cplane1, Nipbl, Nadk2, Lmbrd2, Skp2, Dnajc21,
Rai14, 4930556M19Rik, Zfr, Drosha, 6030458C11Rik, Cdh6, Cdh10, ENSMUSG00000084873, Myo10, Trio, Dap, Marchf6, Gm32618, Sdc2, Laptm4b, Kcns2, Vps13b, Cox6c, Polr2k, Rnf19a, Gm34150, Ywhaz, Gm34529, Zfp706, Gm26766,
Gm15941, Ncald, Ubr5, Gm49312, Klf10, Azin1, Gm49077, Atp6v1c1, Rims2, Oxr1, ENSMUSG00000097232, Ebag9, Trps1, Mir1907, Dscc1, Zhx2, Fbxo32, Gm15943, Rnf139, Gm49356, Trib1, ENSMUSG00000097493, Lratd2, Myc, Pvt1,
ENSMUSG00000098998, Asap1, Kcnq3, Gm27242, ENSMUSG00000091412, Ndrg1, St3gal1, Zfat, ENSMUSG00000093387, Khdrbs3, Trappc9, Chrac1, Ago2, Adgrb1, Ly6h, Top1mt, Gm9568, Nrbp2, Plec, Exosc4, Scx, Zftraf1, Ppp1r16a, C030006K11Rik, Arhgap39,
Zfp251, Rbfox2, Cacng2, ENSMUSG00000092375, Tst, Mpst, Sstr3, Card10, Cdc42ep1, Sh3bp1, Gm49510, Nol12, H1f0, Gm49544, Gcat, Micall1, Tmem184b, Csnk1e, Ddx17, Josd1, Sun2, Gm16576, Cbx6, Npcd, Pdgfb,
Mief1, Tnrc6b, Mrtfa, 4930483J18Rik, Mchr1, Rbx1, Ep300, ENSMUSG00000080527, Tef, Gm49476, Csdc2, Srebf2, Shisa8, Cyp2d22, Gm29019, Cyb5r3, Gm49463, Pacsin2, Prr5, Fbln1, Mirlet7c-2, Ppara, Celsr1, ENSMUSG00000089680, Tafa5,
Mapk12, Plxnb2, Abcd2, Yaf2, Pus7l, Irak4, Ano6, Arid2, Scaf11, Slc38a1, Slc38a2, Endou, Rapgef3, Hdac7, Tmem106c, Pfkm, Senp1, ENSMUSG00000097150, Zfp641, Cacnb3, Rnd1, Arf3, Wnt10b, Wnt1, Prkag1,
Tuba1b, ENSMUSG00000116223, 1700120C14Rik, Mcrs1, Prpf40b, Fmnl3, Nckap5l, Gpd1, Cox14, Gm16537, Cers5, Larp4, ENSMUSG00000100084, Atf1, Tmt1a, Smagp, Tmdd1, Gm16031, Acvr1b, Nr4a1, Smim41, Spryd3, Igfbp6, Rarg, Sp1,
Amhr2, Pcbp2, Calcoco1, Hoxc13, Hoxc9, Gm10830, ENSMUSG00000101356, Cmarr, Nfe2, Gm49482, Pde1b, Zfp597, Crebbp, Glis2, Vasn, Ubald1, Septin12, Alg1, Abat, Carhsp1, Emp2, Ciita, Dexi, Socs1, Litaf,
Gspt1, Mir1945, Mrtfb, Abcc1, Snai2, Pkp2, Top3b, Ube2l3, Rimbp3, Hic2, Gm49573, Snap29, Pi4ka, Crkl, Dgcr6, Zdhhc8, Tango2, Arvcf, ENSMUSG00000087556, Comt, Txnrd2, Klhl24, Ap2m1, Vwa5b2, Gm49748,
Camk2n2, Clcn2, Ephb3, Magef1, Vps8, Igf2bp2, Tra2b, Etv5, St6gal1, BC106179, Lpp, A230028O05Rik, Gm26569, Fam43a, Bdh1, Gm15743, Pcyt1a, Tfrc, Tnk2, Rubcn, Fyttd1, Zfp148, 1700007L15Rik, Heg1, Itgb5,
Kalrn, E130310I04Rik, Pdia5, Sema5b, Fam162a, Mix23, Fstl1, Gsk3b, Adprh, Poglut1, 4932412D23Rik, Gm9968, Usf3, Boc, Mir3081, Rmp64, Atg3, Slc35a5, Phldb2, Plcxd2, Nectin3, Dppa2, Cip2a, Dzip3, Ift57,
Cd47, Cblb, Alcam, Nfkbiz, Tfg, Dcbld2, ENSMUSG00000086827, Crybg3, Vgll3, Gbe1, Robo2, Nrip1, Usp25, Gm21816, Btg3, Gm49603, Ncam2, App, Adamts5, Usp16, Bach1, Tiam1, Synj1, Paxbp1, 4931406G06Rik,
ENSMUSG00000116782, Ifnar1, Tmem50b, Son, Itsn1, Cryzl1, Gm16310, Runx1, Dop1b, Morc3, ENSMUSG00000116927, Pigp, Ttc3, Dyrk1a, Erg, Ets2, Brwd1, ENSMUSG00000117289, Hmgn1, Prdm15, Zbtb21, Scaf8, Gm21926, ENSMUSG00000116838, Arid1b,
Synj2, Tulp4, Dynlt1b, Dynlt1c, Dynlt1f, Rsph3a, Gm1604a, Pde10a, Prkn, Pacrg, Agpat4, Map3k4, 4732491K20Rik, Afdn, Dll1, Rgmb, Zfp51, Gm49691, Zfp948, Tnfrsf12a, Pkmyt1, Paqr4, Kremen2, Srrm2, Pdpk1,
Atp6v0c, Ccnf, E4f1, Caskin1, Rab26, ENSMUSG00000117423, Pkd1, Nherf2, Noxo1, Gfer, Hagh, Fahd1, Spsb3, Nubp2, Mapk8ip3, Jpt2, Ift140, Cramp1, Unkl, Cacna1h, Chtf18, Rpusd1, Fbxl16, Rhbdl1, Rhot2,
Axin1, Atp6v0e, Crebrf, Bnip1, Kifc5b, Phf1, Syngap1, Itpr3, Gm26724, Lemd2, Gm10505, Hmga1, Gm49774, Rps10, Pacsin1, Ilrun, Taf11, Anks1, Scube3, ENSMUSG00000002250, Tead3, ENSMUSG00000066170, ENSMUSG00000097714, Brpf3, Gm49864,
Cdkn1a, ENSMUSG00000117050, Mtch1, ENSMUSG00000117575, Gm26885, Gm36199, Pim1, Mdga1, Zfand3, Gm50019, Ubash3a, Rsph1, Pde9a, U2af1, Notch3, Cyp4f17, Cyp4f16, Gm50046, Gm50050, Cyp4f13, Adamts10, Cd320, Kifc1, Zbtb22, B3galt4,
Gm50336, Brd2, Pbx2, Gm20463, Rnf5, Ppt2, Gm20460, Nelfe, Skic2, C2, Zbtb12, Vars1, D17H6S53E, Gm20522, Bag6, Prrc2a, Gm17705, H2-Q1, Cchcr1, Tcf19, Ddr1, ENSMUSG00000086867, Ppp1r18, ENSMUSG00000087443, Gnl1,
Prr3, Polr1has, Polr1h, Gabbr1, Cd2ap, Pla2g7, Runx2, ENSMUSG00000073394, Slc35b2, Hsp90ab1, Slc29a1, Mrpl14, Tmem63b, 1600014C23Rik, F630040K05Rik, Vegfa, ENSMUSG00000117287, Tjap1, Zfp318, Ttbk1, Mir6976, Srf, Ptk7, Tbcc, Ccnd3,
Tomm6, Tfeb, Mdfi, Foxp4, Nfya, Oard1, Lrfn2, Daam2, Satb1, ENSMUSG00000103753, Rab5a, Mpnd, Tnfaip8l1, Plin3, Ranbp3, Mllt1, Khsrp, Fer, A930002H24Rik, Man2a1, Ankrd12, Washc1, Ddx11, Mtcl1, Gm49937,
Lama1, L3mbtl4, Epb41l3, ENSMUSG00000097282, Tgif1, Myl12a, Gm49909, Lclat1, Gm9316, Memo1, Spast, Birc6, Crim1, ENSMUSG00000117648, Strn, Cyp1b1, Gm49984, Hnrnpll, Srsf7, Ttc39d, Sos1, Tmem178, Pkdcc, Eml4, Kcng3,
Zfp36l2, Ppm1b, 1110020A21Rik, Six2, Prkce, Epas1, Rhoq, Socs5, Ttc7, 4833418N02Rik, Calm2, Gm30794, Msh2, Kcnk12, Msh6, Fbxo11, Foxn2, Ppp1r21, Ston1, Map3k8, 4833419F23Rik, Gm50096, Svil, Arhgap12, Kif5b,
ENSMUSG00000117519, Wac, ENSMUSG00000117505, Fzd8, Usp14, Mib1, Cables1, ENSMUSG00000097440, Rmc1, Ttc39c, Gm50063, Zfp521, Kctd1, Cdh2, B4galt6, Rnf138, Garem1, Klhl14, 4930426D05Rik, Zfp24, Galnt1, Rprd1a, Fhod3, ENSMUSG00000054745, Ammecr1l,
Myo7b, Proc, Map3k2, Camk4, ENSMUSG00000097710, Nrep, Gm10549, Epb41l4a, Apc, Gm10548, Fam13b, Reep2, Egr1, Hspa9, Ctnna1, Matr3, Paip2, Gm50163, Cxxc5, ENSMUSG00000100320, Gm41693, ENSMUSG00000118358, Nrg2, Pura, Hbegf,
Gm38097, Diaph1, Nr3c1, Tcerg1, Dcp2, Mcc, A930012L18Rik, Ccdc112, Fem1c, Tmed7, Eif1a, Tnfaip8, ENSMUSG00000086600, Sncaip, Cep120, Csnk1g3, Zfp608, Gm4221, Slc12a2, Fbn2, Slc27a6, Chsy3, Synpo, Rps14, Ppargc1b,
Csnk1a1, Bvht, Mir145a, Sh3tc2, Apcdd1, Gm50128, Piezo2, Txnl1, Atp8b1, Nedd4l, ENSMUSG00000114210, Malt1, Ccbe1, Gm15958, Tubb6, Ptpn2, Ldlrad4, ENSMUSG00000117891, Tcf4, Rab27b, Poli, Mex3c, Smad4, Acaa2, ENSMUSG00000088689,
Gm23119, Smad7, Gm20544, Ctif, Zbtb7c, Ark2c, Setbp1, Nfatc1, Atp9b, Mbp, Zfp236, Gm10524, Zfp516, Ptgr3, Cpt1a, 1810055G02Rik, Gm36608, Chka, ENSMUSG00000082848, Coro1b, ENSMUSG00000097233, Carns1, Tbc1d10c, Ppp1ca, Gm50251,
Clcf1, ENSMUSG00000093346, ENSMUSG00000117873, Pold4, Kdm2a, Syt12, Lrfn4, Rce1, Top6bl, Rbm4b, Slc29a2, Cd248, LOC132660285, Yif1a, Klc2, ENSMUSG00000117710, Eif1ad, Banf1, Mus81, ENSMUSG00000117966, Ap5b1, Sipa1, Map3k11, Pcnx3, Gm50315,
Capn1, Syvn1, Znhit2, Snx15, Atg2a, Cdc42bpg, Sf1, ENSMUSG00000079467, Pygm, Rasgrp2, Nrxn2, Prdx5, Trmt112, Kcnk4, Plcb3, Ppp1r14b, Rcor2, Zfta, Mir6991, ENSMUSG00000118280, Taf6l, Hnrnpul2, Ttc9c, Ubxn1, Uqcc3,
Ganab, B3gat3, Mta2, Ahnak, Fads3, Fads2, Fads1, ENSMUSG00000118330, Dagla, Tmem132a, Gnaq, Vps13a, ENSMUSG00000046388, Foxb2, Pcsk5, Carnmt1, D030056L22Rik, Rorb, Zfand5, Cemip2, 2410080I02Rik, Smc5, Ptar1, Tjp2, Pabir1,
Dmrt3, Smarca2, Vldlr, Rfx3, Glis3, Plpp6, Spata6l, Jak2, A930007I19Rik, Brd10, Gm50373, Il33, Uhrf2, Gldc, Sgms1, Minpp1, Gm54639, Atad1, Pank1, Pcgf5, Gm47735, Hectd2, ENSMUSG00000087579, Gm50112, Exoc6,
Myof, Entpd1, Lcor, Frat1, Pi4k2a, Pyroxd2, Cnnm1, Gm47936, Got1, Slc25a28, BC037704, Dnmbp, Erlin1, Scd2, Pax2, Slf2, Sema4g, Lzts2, Pdzd7, Sfxn3, ENSMUSG00000100417, Btrc, ENSMUSG00000114673, Oga, Kcnip2,
Hps6, Ldb1, Nfkb2, 4833438C02Rik, Slc68a1, Gm24610, Trim8, Arl3, Sfxn2, Wbp1l, ENSMUSG00000118040, Nt5c2, Neurl1a, Sh3pxd2a, Sfr1, Gsto1, ENSMUSG00000092966, Itprip, Sorcs3, Sorcs1, Add3, Mxi1, Gm50393, Gm50394, Rbm20,
Shoc2, Bbip1, Adra2a, Gpam, ENSMUSG00000118099, Mir6715, ENSMUSG00000099746, Casp7, Ablim1, Atrnl1, Gfra1, Shtn1, Pdzd8, Emx2, Emx2os, Nanos1, Prdx3, Grk5, Csf2ra, Fam171a1, Frmd4a, Camk1d, Sec61a2, ENSMUSG00000085818, Upf2,
Echdc3, Usp6nl, ENSMUSG00000118578, Taf3, ENSMUSG00000103570, Sfmbt2, Pfkfb3, Pter, Trdmt1, Arl5b, Nsun6, Plxdc2, Gm13330, ENSMUSG00000086340, Mir7655, Mllt10, Dnajc1, Commd3, Bmi1, Arhgap21, Gm13375, Gm13377, Gad2, Abi1, Cacna1b,
Npdc1, Nacc2, Tmem250, Agpat2, Dipk1b, Med22, Rpl7a, Gm23969, Adamtsl2, Sardh, Vav2, Brd3os, Gm25541, Gm13421, Rxra, Col5a1, ENSMUSG00000085766, Olfm1, Tsc1, Setx, Dync2i2, Set, Zdhhc12, Tbc1d13, Lrrc8a,
ENSMUSG00000100747, Ptpa, Gm32316, ENSMUSG00000075416, BC005624, Usp20, Fnbp1, Lamc3, ENSMUSG00000050592, Prrc2b, Mir3154, Mir199b, Slc25a25, St6galnac6, Cdk9, Mir2861, Mir3960, Sh2d3c, Lmx1b, ENSMUSG00000052951, Pbx3, Mapkap1, Hspa5, Rabepk, Cntrl,
Gsn, Dab2ip, Ptgs1, Rc3h2, Rabgap1, Crb2, Dennd1a, Lhx2, Nr6a1, Arpc5l, Golga1, Qtman, Orc4, Mbd5, Epc2, Kif5c, Lypd6, Rbm43, Rif1, Cacnb4, Arl6ip6, Prpf40a, Rprm, Gpd2, ENSMUSG00000054181,
Acvr1c, Acvr1, Upp2, Pkp4, Ccdc148, Wdsub1, Baz2b, ENSMUSG00000086603, Marchf7, Cd302, Gm13571, Rbms1, Dpp4, Fign, Grb14, Cobll1, ENSMUSG00000086881, Scn7a, Stk39, Cers6, Lrp2, Ppig, Ssb, Sp5, Gad1,
Tlk1, Pdk1, Map3k20, Sp3os, Wipf1, Chn1os3, Atf2, Lnpk, ENSMUSG00000087205, Hoxd13, Hoxd11, Hoxd9, Gm28793, ENSMUSG00000104570, Hoxd8, Hoxd3, Haglr, ENSMUSG00000085015, Gm14426, Mtx2, Hnrnpa3, Gm24574, Nfe2l2, E030042O20Rik, Gm13670,
Osbpl6, Zfp385b, Ube2e3, Itprid2, Dnajc10, Nckap1, Zc3h15, Itgav, Selenoh, Serping1, Ptprj, Celf1, Slc39a13, Madd, Arhgap1, Dgkz, ENSMUSG00000087018, Phf21a, Pex16, Mapk8ip1, Cry2, Slc35c1, Chst1, Prdm11, Trp53i11,
Cd82, ENSMUSG00000075020, Ttc17, 2810002D19Rik, Prr5l, Ldlrad3, Trim44, Fjx1, Pamr1, Slc1a2, Caprin1, Fbxo3, 4931422A03Rik, Hipk3, Tcp11l1, Qser1, Wt1, Wt1os, Rcn1, Pax6, Mpped2, Gm13936, Ryr3, Dph6, Gm13972,
Meis2, ENSMUSG00000103562, ENSMUSG00000099470, ENSMUSG00000081842, Thbs1, Gm13986, Gpr176, Bub1b, Ankrd63, Plcb2, Inafm2, Bahd1, Rmdn3, Dnajc17, Zfyve19, Spint1, Vps18, Ino80, Chp1, Exd1, Itpka, Sptbn5, Zfp106, Cdan1, Ppip5k1,
Pdia3, Catsper2, Serf2, Golm2, Gm14019, Ctdspl2, Mageb3, Spg11, Shf, Sqor, Sema6d, Dut, Secisbp2l, Galk2, Gabpb1, ENSMUSG00000098024, Trpm7, Sppl2a, Dusp2, Kcnip3, Bcl2l11, Slc20a1, Gm56350, Sirpa, Stk35,
Ebf4, Ptpra, Atrn, ENSMUSG00000085566, Hspa12b, Ap5s1, Rnf24, Smox, Prnp, Prn, Rassf2, Pcna, ENSMUSG00000087377, Plcb1, Ankef1, Jag1, Ism1, ENSMUSG00000085071, Pcsk2, Pcsk2os1, Rrbp1, Snx5, Mgme1, Slc24a3, Xrn2,
Acss1, E130215H24Rik, Entpd6, Pygb, Gins1, Ninl, Tmem74b, Slc52a3, Scrt2, Csnk2a1, Sox12, 6820408C15Rik, Zcchc3, Id1, Dusp15, Asxl1, 2500004C02Rik, Nol4l, E2f1, Chmp4b, Raly, Mmp24, Rbm39, Phf20, Epb41l1,
Mtcl2, Rbl1, Rpn2, Mroh8, Lbp, Dhx35, 9130015L21Rik, Mafb, Top1, Plcg1, Chd6, Gm45447, Ptprt, 9430021M05Rik, Srsf6, ENSMUSG00000087129, Ywhab, Stk4, Sdc4, Sys1, Gm14302, Gm20458, Dbndd2, Snx21, Pcif1,
Zfp335, Zfp335os, Slc12a5, Cdh22, Elmo2, Eya2, Sulf2, Gm14268, Stau1, Kcnb1, 1110018N20Rik, Ube2v1, Ptpn1, Pard6b, ENSMUSG00000087648, Tshz2, Zfp217, ENSMUSG00000093160, Bmp7, Stx16, Gnas, Phactr3, Lsm14b, Psma7, Ss18l1,
Osbpl2, Ogfr, Slc17a9, ENSMUSG00000085428, ENSMUSG00000088334, Chrna4, Zfp512b, Zc2hc1a, Hey1, Zbtb10, Fabp5, Ythdf3, Tbl1xr1, Gm43672, Fndc3b, Tnik, Mecom, Mynn, Prkci, Skil, Zmat3, Zfp639, Mfn1, Usp13, Pex5l,
Fxr1, Gm43077, Sox2, Atp11b, Hspa4l, Pgrmc2, ENSMUSG00000105258, Jade1, 4930577N17Rik, Elf2, Rab33b, Gm38160, 5031434O11Rik, Setd7, Foxo1, Trpc4, Smad9, Nbea, Tm4sf1, Wwtr1, Pfn2, Siah2, 4930593A02Rik, Mbnl1, Arhgef26,
Mme, Tiparp, 4931440P22Rik, Ccnl1, Gm37305, Shox2, Rsrc1, Rarres1, Schip1, Kpna4, Golim4, Fnip2, 4930589L23Rik, Pdgfc, Gucy1b1, Gucy1a1, Dchs2, Sfrp2, Tmem131l, Fhdc1, ENSMUSG00000074513, Fbxw7, Gatb, ENSMUSG00000085527, Glt28d2
